Gene set: PMC8866333-13577 2022 675 MOESM2 ESM.xlsx-表达负相关-Tab S1 The Genes Negatively Related To AURKB mRNA Expression Were Analyzed By Online Tool UALCAN Http Ualcan Path Uab Edu Cutoff -0 30 AURKB
Species: Homo sapiens
Database: Enrichr library Rummagene kinases
Study: PMC8866333
Set type: gene sets mined from supplementary tables of open-access papers
Resource: https://rummagene.com/

Genes (606):
ZFP2, LZTFL1, IGFBP4, LIMA1, ZBTB7A, ANKRA2, CFAP44, CRIM1, BTF3, TBC1D17, TCTN1, HEMK1, CDC50B, PRICKLE2, IL20RA, PLA2R1, DTWD2, SUSD3, CLBA1, RBM5, EHD2, SPG11, SPDEF, DMXL1, MLPH,
AHNAK, ANKRD42, STK16, MTHFR, MFAP4, CASZ1, STX18, FBXO38, ST8SIA6, NAPA, CSNK1A1, IGIP, ECSCR, GNG11, KLHDC2, ITGBL1, EFCAB6, UBR1, SRP14, SPOPL, TSPYL1, NUMA1, TENT2, ARB2A, PER2,
RAB11FIP5, TXNDC15, ACOT4, C4A, MPP7, CCDC170, CAB39L, MREG, DNALI1, LRP2BP, IFT46, DIPK2B, CPEB2, GIN1, ATP8B1, IVD, TAPT1, PARP3, SH3D19, TMEM204, SCAMP1, ORAI3, TMEM219, OLFML1, SUOX,
CALCOCO1, ABLIM3, PAFAH2, RNASEL, NDUFAF1, TMEM144, ZBTB47, FBP1, RNASE4, ZEB1, EPB41L4A, C5AR2, CTBS, STARD13, BCL2, KLHDC1, FANK1, JAM2, IQCH, GLUD2, TTC8, PIGH, FAM174A, SLC48A1, CYBRD1,
SYNJ2BP, FAAH, P4HTM, ARHGEF38, ISCU, STN1, FBXO8, LRIG1, ZBTB42, SMIM3, SLC46A3, CX3CR1, MYCT1, TRIM8, FRMD6, MFAP3, TMEM25, IGBP1, NEK9, EVC, SFRP2, LRRFIP1, EPHX2, TTC12, CYB561D2,
MUC1, CPEB4, EIF4E3, IQGAP2, CREBRF, CCDC30, FAM241A, FEM1C, STARD8, MORN1, DDO, ZNF25, SGCD, ECM2, ITGB5, TLE3, LYRM9, AGR3, LCA5, RMDN2, ADD1, PCBD2, CD34, BCDIN3D, EMCN,
COMMD10, CD46, BNIP3L, CIRBP, SIDT2, PDE1A, TGFB3, PPM1M, TRMO, PLA2G12A, ANKMY2, AR, CAPN8, ABCA6, GALNT10, TOGARAM1, CCDC160, REEP6, SNX9, TMC5, ALDH6A1, FBXL3, ANKMY1, FAM151B, RAPGEF3,
BBOF1, LAMA2, CTDSP1, CBX7, PRKAB1, FCHO2, DRC3, CTSO, PEAR1, GLI3, PGGT1B, SLC24A1, SPATA18, TMEM62, CCNH, KLF9, TEK, DGLUCY, HMGCL, SIAE, TMEM87B, LRRN4CL, ICA1, NEK11, CAMLG,
WBP1L, ESAM, RASGRF2, EFCAB14, ARHGEF3, ANKHD1, RAB17, TMED7-TICAM2, UBL3, PIK3IP1, POLI, PHOSPHO2, HNMT, VPS11, PTPRB, CIPC, ELF1, ZFYVE21, WDR20, CCNDBP1, RBM43, ANKHD1-EIF4EBP3, CISH, CRTAP, WDR93,
GALC, PSD4, MVP, SUCLG2, PODN, TMBIM6, SERINC1, NOSTRIN, ARL6IP5, CD302, NDFIP1, DCAF5, UTRN, BHLHE40, LTBP2, ATOSA, TOMT, GNG12, MRNIP, MIDN, PGPEP1, SNAP23, TNS1, NUDT12, HSD17B4,
CLN5, CFAP184, SEC22C, NPDC1, MED7, TRIM23, NINJ1, EIF4B, TPCN1, IGBP1C, SCNN1A, VSTM4, TOM1L2, FOXA1, KBTBD3, LDB2, DYNLRB2, MARF1, FAM174B, TMEM63C, ZNF467, NDST1, ZNF235, OMD, IQCK,
SNX1, NUDT18, GNPTG, GATAD1, SNX33, SPARCL1, ELOVL5, SPATA7, AFF1, POLK, HEXIM1, GLT8D1, VPS13D, DYNC2H1, RUNX1, ADGRL4, SUSD6, MTMR10, SLC22A5, ATG14, RNF103, JADE2, GLUL, MAML3, ITM2B,
TMEM127, KIAA0825, SCN4B, SSC5D, ZCCHC24, VPS18, UFSP2, ALAD, DCN, CNRIP1, JMJD7-PLA2G4B, WFS1, RILPL2, THRB, DIXDC1, CYB5D2, PRDM2, VIPR1, SMPD1, TNFSF12-TNFSF13, ABRAXAS1, FAM47E-STBD1, ZCWPW2, OSCP1, LETMD1,
MGST2, SQOR, PLA2G4B, SLC7A8, IFITM3, PTEN, CCNG1, TMEM9B, PEX7, ATG2B, CREBL2, THSD4, NHLRC3, BBS1, APBB2, PTGR2, ZNF582, KIAA0040, PNPLA2, DNAJC16, LAMB2, SPATA6L, RAI2, MEF2D, RERE,
KIAA0319L, PJA2, ZC3H6, CHURC1, SORL1, C4B, FUCA1, PCDH1, SIDT1, CHIC1, ERBB3, CBR4, CCNG2, SETBP1, HPGDS, SPATA6, DENND2D, CFAP69, CACNA1D, KIF13B, FOXP1, TRIM66, THBD, MTARC2, RAB5B,
CHST15, PTCD2, TNS2, DAZAP2, ZNF385A, GAS7, CELSR1, LRP10, NEK10, WDR19, HSPA12B, APPL2, TUSC2, SEPSECS, GHDC, SPRED2, ZFYVE16, FNDC3A, PFDN5, CRYL1, TSPYL6, HIGD1B, COQ4, SREK1, BBS4,
ARHGAP35, AFF4, SLC27A1, MAPT, EZH1, CARF, LAMTOR3, NUDT16, MINDY1, NTN4, PLPP1, SRSF5, NBR1, CCDC191, LRRC17, ESR1, TSC22D3, PDGFRB, FAM120B, FBXW4, SCAMP4, MXD4, FAM13B, INPP4B, LCMT2,
TXNIP, ZNF280D, PRRG2, RHOBTB2, BTD, MOAP1, FBXL17, CXCL12, CGRRF1, SH3BP4, PIGV, HBP1, TTC28, APH1B, NISCH, GPD1L, RETSAT, DEGS2, ZNF846, MMRN2, DNAL1, CRY2, RUNDC1, RALGPS2, LRRC32,
PIH1D2, KCNJ11, IFT88, ATP7A, SNED1, YPEL5, REEP5, GPR160, PDGFD, DNAH7, FBXL5, COQ6, CCPG1, ELMOD3, TMEM218, ABCD4, EDA2R, RBM47, ZBTB4, GATA3, SLC9A1, AK8, CPEB3, MAP3K1, DALRD3,
ARL15, RAB27B, TRPM4, CRACDL, FAM161B, CA12, DCTN4, RMDN3, TADA2B, SPRYD3, CCDC159, ZER1, NRIP2, LMF1, SAMD15, ETFBKMT, TPT1P8, VPS39, CYB5R1, SVEP1, SMIM14, RORC, COL14A1, FDXACB1, RPS27L,
LOXL1, FYCO1, GALNT7, SPEF2, CCDC32, PHYHD1, NFIA, JMJD8, TMBIM4, THSD1, SLIT3, CD93, XBP1, ATXN1, MAN2B2, MEGF9, STAM2, ZFYVE1, HTRA1, MYO5C, FNIP1, ERG, PINK1, DOCK1, LPAR1,
HHAT, GLIPR1L2, CERT1, CROT, F2R, LRTOMT, SEMA3C, PEX12, GLUD1, NME5, DNAAF8, DNAI4, RHOB, SEMA3G, ST6GALNAC6, CLK4, C4B_2, CCDC125, SLC44A4, FYRD1, HNRNPH2, DCTD, CDH5, DELE1, TNFSF12,
GOLM2, TMED10, PIERCE1, JCAD, LHFPL6, SESN1, TMED7, FAM114A2, KANK2, VWA2, EID1, LCA5L, SLC39A9, MAP3K12, TMC4, KIAA0232, SERP2, ARHGEF12, NSA2, IL13RA1, TSPAN15, BBS5, RBKS, FBXO4, ABAT,
SORCS2, PLSCR4, TK2, CFAP43, SKP1, BORCS7, UBXN10, ARSG, SH3BGRL, FAM47E, CLEC14A, XPC, LAMP5, GLT8D2, HTR2B, IFITM2, TSPAN31, F2RL2, CYB5A, MYOF, TMEM59, TBC1D9, DNAAF9, GMPR2, ARHGEF15,
GDE1, FRY, XPA, TPT1, FBXO36, LPAR6
